Neuroendocrine tumors
Homo sapiens, miEAA, MNDR precursor

microRNAs (3):
- hsa-mir-93
- hsa-mir-133a-1
- hsa-mir-191
